Parkinson's disease 19A
Homo sapiens, Alliance of Genome Resources disease annotations

An early-onset Parkinson's diseas that has material basis in homozygous mutation in the DNAJC6 gene on chromosome 1p31.

Identifier: DOID:0060891
Synonyms: juvenile onset Parkinson's disease 19A; juvenile onset Parkinson disease 19A; PARK19A; Parkinson's disease 19, juvenile-onset; Parkinson disease 19, juvenile-onset
Parent terms: is a autosomal recessive disease; is a early-onset Parkinson's disease
Evidence codes: IAGP association of genotype and phenotype; IEA electronic annotation

Associated genes (2):
- DNAJC6 (DnaJ heat shock protein family (Hsp40) member C6): implicated, IAGP | implicated via orthology, IEA based on aux (Dme)
- GAK (cyclin G associated kinase): implicated via orthology, IEA based on aux (Dme)
